# Vatalanib succinate

Organism: Homo sapiens
Source: DSigDB
Evidence: text mining of abstracts

Genes named with it (7):
- PPARG (peroxisome proliferator activated receptor gamma): PMID 21651788, 20512579, 22361062, 22252616, 24685058, 23393162
- FLT1 (fms related receptor tyrosine kinase 1): PMID 22252616, 21435466, 21464406, 23325408, 21987609, 20573471
- VEGFA (vascular endothelial growth factor A): PMID 20651389, 21617019, 22992677, 24626343, 20690983, 20690983
- LDHA (lactate dehydrogenase A): PMID 21632858, 22910317, 21464401, 21464401, 21464406, 21464406
- DDR2 (discoidin domain receptor tyrosine kinase 2): PMID 20651389, 20091169, 21788964, 20512579, 24615579, 21435466
- KIT (KIT proto-oncogene, receptor tyrosine kinase): PMID 21540861, 24528513, 23700288, 20821342, 20975605, 20975605
- KDR (kinase insert domain receptor): PMID 20800475, 22361062, 23826635, 22910317, 21435466, 22290114
